GDC-0879
Homo sapiens, DSigDB

Evidence: kinase inhibitor profiling, Kinome Scan panel

Targets (5):
- MAP3K19 (mitogen-activated protein kinase kinase kinase 19): Kd 910.0 nM
- RAF1 (Raf-1 proto-oncogene, serine/threonine kinase): Kd 6.6 nM
- MINK1 (misshapen like kinase 1): Kd 1000.0 nM
- CSNK1E (casein kinase 1 epsilon): Kd 130.0 nM
- BRAF (B-Raf proto-oncogene, serine/threonine kinase): Kd 0.19 nM; Kd 0.18 nM
